abnormal cell wall thickness during vegetative growth
Schizosaccharomyces pombe, PomBase single-locus phenotype annotations

A physical cellular phenotype observed in the vegetative growth phase of the life cycle in which the thickness of the cell wall is abnormal. The wall may be uniformly thicker or thinner than normal, or thickness may be irregular.

Identifier: FYPO:0006745
Parent terms: is a abnormal cell wall morphology during vegetative growth
Child terms with annotated genes: increased cell wall thickness during vegetative growth (16); decreased cell wall thickness during vegetative growth (5)

Genes whose perturbation gives this phenotype (3):
- pmk1 (MAP kinase Pmk1): pmk1delta (deletion, microscopy) PMID:29689193
- rgf1 (RhoGEF family guanine nucleotide exchange factor Rgf1): rgf1delta (deletion, microscopy) PMID:29689193
- wsc1 (transmembrane receptor Wsc1): wsc1delta (deletion, microscopy) PMID:29689193

Further genes annotated to more specific terms (18):
rho1, orb6, kin1, yam8, ogm4, exg2, bgs3, gms1, ogm1, gls1, act1, ags1, bgs4, pck2, rga2, ghs2, sbg1, rga1
